Set: nephrosclerosis
Species: Homo sapiens
Database: Harmonizome dataset GWASdb SNP-Phenotype Associations
Link: http://jjwanglab.org/gwasdb/gwasdb2/gwasdb2/go_trait/HP:0009741
Set type: phenotype
Association: gene-phenotype associations by manual GWAS curation
Measurement: genetic association by data aggregation from genome-wide association and other genetic association studies

Genes (365):
HLA-DRA, IL23R, STAT4, TSBP1, LPP, ATG16L1, NOTCH4, TNXB, BLTP1, OTUD3, ATXN2, ITGAM, HLA-DPA1, ERBB3, BAG6, TAP2, MCCD1, CARINH, HLA-F-AS1, EHMT2, CLEC16A, HLA-DMB, C2, NAA25, CD58,
NKX2-3, ETS1, CTSH, HLA-DQA2, HLA-DQB2, HLA-DRB4, IL13, EVI5, TAGAP, ZGPAT, CFB, TRAF1, TNFRSF1A, TNFSF14, AHI1, TNPO3, LACC1, BTNL2, PUS10, TNIP1, HLA-DQA1, TNFAIP3, GSDMB, CEP43, MST1,
MMEL1, BACH2, GLIS3, ANKRD55, CD86, SIRPG, IL2RA, HLA-DMA, CCR6, CD69, IFIH1, PRKD2, CYP24A1, METTL1, CDSN, PSORS1C1, POU5F1, CTLA4, CBLB, STAT3, SP140, PTPN2, TNFSF15, TCF19, SLC30A7,
KIF1B, BANK1, RNF5, BRD2, NCOA5, SPRED2, PPT2, CDKAL1, ZMIZ1, STAT2, LOC100506459, ITLN1, JAZF1, INAVA, ATXN2L, AGAP2, HORMAD2, SBNO2, DHX16, ICOSLG, AGER, TIMMDC1, MALT1, CD247, CD6,
IGF2, PHRF1, DKKL1, MAPK1, ZNF767P, SKAP2, ICOS, RNASEL, HLA-DPB1, PXK, PLEK, PVT1, ARHGAP31, CD40, CLECL1, CD226, SPATA2, MPV17L2, MERTK, C6orf15, ADAD1, SLC15A2, UBASH3A, BATF, CIMAP1B,
IL7R, CTNNA3, MLANA, ZFP90, LOC100506047, SLC44A4, IL17REL, MACIR, FAM107A, HLA-F, RPS6KB1, KCNMA1, ZBTB46, MANBA, SOX5, PRRC2A, HSPA1L, WHR1, MGAT5, EPS15L1, SKIC2, HCG22, HACE1, PRKRA, SPEF2,
LOC100294145, NELFE, SAE1, AK5, SUMF1, MSH5, MPHOSPH9, MYNN, SNHG28, TMEM39A, CLSTN2, SYK, GRB10, ARHGEF10, GPC5, PVR, ZNF433, KIF21B, VAV2, TRIM31, KANK1, MUCL3, LINC01551, ASAP1, PDZRN4,
CSMD1, LEKR1, NDFIP1, DNAJB11, RAPGEF5, RPL5, RREB1, RELN, FCRL3, NRXN1, MOG, C1GALT1, ALPK2, TRIM2, EGFL6, CHST12, PLCL2, NLRP11, CARMIL1, SLC24A3, TIAM1, TOGARAM2, TLL1, PCSK5, YWHAG,
MET, AXDND1, OPCML, TG, KPNB1, IL12A, LOC100506023, NCKAP5, GPR75-ASB3, SAMD12, VTI1A, POPDC3, POU2F3, FHIT, DDX39B, IMMP2L, HSDL1, ETV6, CDH18, PCDH7, DYSF, DIPK1A, ELMO1, ERBB4, PHACTR2,
HS6ST3, TRIM10, HDAC9, SDCBP2, NXN, TBC1D4, CLDN14, RNF213, PARD3B, TNKS, SMAD3, EFNA5, APBB1IP, MCTP2, CNDP2, GRM7, DGKQ, DPPA2, PKIA, HEMK1, RBMS3, CCHCR1, MAML3, GATC, CYFIP1,
NKAIN2, ALDH1A2, EVA1A, HSD17B2, CD300A, ZNF423, NSD1, CASK, COL27A1, SLIT3, NPHS2, DENND1A, ERG, TGFBR3, LRRC4C, PSORS1C2, ANKRD26P3, GRIK1, NRG1, GALNT17, CTNND2, STX8, E2F5, MAGEB10, TNP2,
RBFOX1, TRAPPC9, ST6GALNAC3, LOC388210, CACNA2D1, CPVL, MUC22, PTCHD1-AS, CPE, KSR2, ARHGEF12, CADM2, MUC21, SYN3, ZBTB20, CRACD, CPNE4, AACS, RIN2, BABAM2, ARHGEF3, TRIM26, ASB3, APOM, DNAAF4,
A2ML1, PLXNA2, CNTN6, ROBO2, OSBP2, NCF4, IL6, EPHA6, SFSWAP, LOC158435, RPS6KA1, ARHGAP17, PPP3CA, ZFP69, IL7, RAB3B, HNRNPLL, RRP1B, ALK, ARMC9, GFI1, AGBL1, KDM4C, TSPAN16, IRAK2,
GRIK4, GIMAP1-GIMAP5, DSCAML1, NOL10, TENM4, CENPM, AGPAT1, CHODL, RSPO2, NPAS3, C1QB, SUSD3, DOCK2, SORBS2, CADPS2, FBXO32, USP8, HPGDS, DNM3, LRRK1, UNC5B, PTGER3, CTNNA2, ICAM3, PDZD2,
CDH11, TTYH2, IL12RB2, HAPLN1, COL25A1, PAK5, TAFA1, MXD1, HDGFL3, DIAPH1, CYB5B, LOC440600, KLRB1, DSCAM, STK39
